BRD3OS (BRD3 opposite strand)
Homo sapiens, LncTarD

Positively regulated targets (1):
- Endophilin-1: Alzheimer's disease, ceRNA(miR-224-4p), cancer progression(+); Alzheimer's disease, ceRNA(miR-497-5p), cancer progression(+); PMID 30801976

Negatively regulated targets (1):
- MEM: Alzheimer's disease, cancer progression(+); PMID 30801976
